Factor: elt-2 (Transcription factor elt-2)
Organism: Caenorhabditis elegans
Source: ChIP-Atlas target genes
Method: ChIP-seq peaks within 1 kb of the transcription start site, averaged over public experiments; at most 1,000 genes are listed

Genes ranked by mean peak score (212):
C26H9A.3, Y80D4G.2, C55C3.8, Y57G11C.8, trf-2, Y62E10A.3, frm-5.2, F16G10.6, srh-246, Y71A12B.12, F39E9.14, arrd-24, Y51B9A.5, str-52, srbc-20, clec-223, T13G4.4, Y8A9A.2, fbxa-75, clec-9, sre-47, pqn-90, pqn-78, Y97E10C.1, C12D5.10,
C09B9.7, Y105C5A.10, Y62H9A.7, M01H9.5, F14F7.5, hxk-3, adh-1, cpr-4, F28H6.6, srx-115, abu-15, gtnt-47, clec-175, age-1, cpr-6, Y116F11B.17, fkb-1, Y61B8B.3, his-54, his-53, his-52, his-51, his-22, his-21, his-20,
his-19, C50F7.5, Y53F4B.7, F20B6.5, Y39B6A.43, smrn-1, Y39B6A.7, rol-1, sri-40, T04B8.1, sre-46, srz-62, F55B11.5, nhr-141, snf-7, Y17D7C.2, K08D8.6, K08D8.1, W07G1.1, sptf-2, msrp-2, B0507.3, col-185, endu-2, Y54F10AM.8,
Y54F10AM.6, T26C11.2, srp-3, Y32G9A.5, F57B1.6, C01F1.5, nhr-35, pqn-80, nhr-121, clec-78, pqn-54, fpn-1.2, neto-1, col-50, Y79H2A.2, Y79H2A.12, hrg-6, clec-122, T24E12.13, T24E12.1, slc-17.6, clc-23, R12A1.3, ZC395.11, Y47H10A.4,
etfr-1, scrm-6, nduf-2.2, dlc-1, pole-3, nssp-50, Y52B11A.8, Y48C3A.5, spe-10, msp-81, Y46H3C.7, Y46H3C.5, BE10.5, BE10.3, spe-6, col-137, Y66D12A.21, F57C12.2, elt-2, ttr-57, Y46G5A.36, F46B3.23, fil-1, dpf-3, idpp-3,
F21A9.1, osm-11, Y51F10.7, mps-3, T06A4.3, math-46, col-88, col-36, fbxa-78, fbxa-151, Y75B8A.28, bbln-1, ire-1, cup-14, col-140, asp-1, tasp-1, srh-18, rnf-113, ptc-1, pot-3, lron-14, his-18, his-17, frpr-13,
fbxa-192, col-98, col-161, col-156, col-122, faxc-2, Y43F8B.28, Y43F8B.18, Y43F8B.17, K01G5.10, nhr-241, hgap-1, abu-10, F44E5.5, C33G3.4, Y51A2B.5, Y51A2B.4, fbxc-30, fbxc-29, Y38E10A.1, hsp-1, clec-42, str-109, otpl-1, fbxb-72,
cht-4, abu-4, F10A3.11, pcp-1, inx-18, lfe-2, pqn-91, col-102, col-48, col-138, idpc-1, zipt-2.2, dpy-13, W10C4.1, F44E5.4, smg-8, haf-9, asns-2, amt-4, K04B12.2, T06A4.1, ssp-36, msp-79, lon-3, clx-1,
ahcy-1, Y51A2D.13, ZK250.2, T03D3.5, col-42, ftn-1, clec-67, dhs-21, act-5, ets-4, rnt-1, hlh-10
